Organism: Mus musculus
Source: Gene Ontology annotations
Aspect: biological process
Evidence codes: IBA biological aspect of ancestor; IEA electronic annotation; IGI genetic interaction; IMP mutant phenotype; ISO sequence orthology; ISS sequence or structural similarity

Genes annotated directly (12):
- Abl2 (ABL proto-oncogene 2, non-receptor tyrosine kinase): acts upstream of or within, IGI with Cttn (occurs in hippocampal neuron) PMID:23365224; IMP (occurs in hippocampal neuron) PMID:23365224
- Ckap5 (cytoskeleton associated protein 5): acts upstream of or within, IMP (occurs in hippocampus CA1) PMID:23936366
- Cntnap2 (contactin associated protein-like 2): involved in, IMP (occurs in pyramidal neuron) PMID:31141683
- Cttn (cortactin): acts upstream of or within, IGI with Abl2 PMID:23365224
- Igf1r (insulin-like growth factor I receptor): involved in, ISO
- Insr (insulin receptor): involved in, ISO
- Itga3 (integrin alpha 3): acts upstream of or within, IGI with Abl2 (occurs in hippocampal neuron) PMID:23595732; IMP (occurs in hippocampal neuron) PMID:23595732
- Itpka (inositol 1,4,5-trisphosphate 3-kinase A): acts upstream of or within, ISO
- Mtmr2 (myotubularin related protein 2): involved in, ISO; IEA
- Pick1 (protein interacting with C kinase 1): involved in, ISS; IBA; ISO
- Tanc1 (tetratricopeptide repeat, ankyrin repeat and coiled-coil containing 1): acts upstream of or within, IMP (occurs in hippocampus CA3) PMID:21068316
- Trem2 (triggering receptor expressed on myeloid cells 2): involved in, IMP (occurs in somatosensory cortex) PMID:31980586

GO term: dendritic spine maintenance
The organization process that preserves a dendritic spine in a stable functional or structural state. A dendritic spine is a specialized protrusion from a neuronal dendrite and is involved in synaptic transmission.
Identifier: GO:0097062
Parent terms: is a cellular component maintenance; is a dendritic spine organization
